FTC-133
Homo sapiens, Harmonizome dataset GDSC Cell Line Gene Expression Profiles

Human thyroid carcinoma cell line; obtained from a lymph node metastasis of a follicular thyroid carcinoma from a 42-year-old male. (BRENDA Tissue and Enzyme Source Ontology, BTO_0001889)

Set type: cell line
Association: gene-cell line associations by differential expression of gene across cell lines
Measurement: gene expression by microarray

High expression (152):
FGF5, COX7A1, CKMT2, PDZRN4, CCDC102B, SCN1B, CDH9, HIP1, SEC24D, FBXL5, PASK, DYNC2I1, MC4R, GNAT3, MAP6D1, TP53BP1, ADGRF5, NSUN5P2, CPSF4, PPP1R7, TNMD, RHEB, KRT12, CDC42EP3, NSUN5P1,
RASGRF1, TSC22D2, S100A5, ZFPM2, MDH2, ECM1, PF4, ADH5, SAMSN1, FABP3, CD36, CD46, RGN, HIF1A, ADGRL4, STAMBPL1, P3H1, KDELR2, MAPKAPK3, ZKSCAN5, ACP5, MAP3K6, PPA2, BRINP3, IDH3A,
NSUN5, PHYH, SNAPC1, RINT1, NKX2-1, SEC23A, EMCN, HLA-DMB, ANKRD7, PSG1, ETV1, SLITRK3, CISH, MYBL1, SGCE, MFGE8, HPSE, KCTD12, KRIT1, DTX2P1-UPK3BP1-PMS2P11, FGF21, NQO2, CYB561D2, IFRD1, COL8A1,
MMP14, PAMR1, KCNJ3, CHI3L1, GPC5, PF4V1, ZNF106, MTARC2, CALU, GLT8D1, CEBPD, RASSF3, POT1, KCTD14, OGN, KCNV1, ARF4, SOD3, PMS2P3, TM2D1, PDSS2, TUBG2, SPRR2B, ABHD14A, PDHA1,
EFHC2, FAM53B, AGK, PTPRB, CLIP4, GPC4, KCNJ2, KANK1, AQP8, MYBPH, TEK, MAP1LC3C, CCNA1, KDELR3, VEGFB, MTX2, SULT1A1, LAMA4, EIF4H, EGF, FAP, MAOB, PTPRG, HMOX1, NAGLU,
USP8, LUC7L2, IGFBP4, ADORA1, FKBP14, SLCO1B3, IVD, PDIA4, CNTN6, P3H4, HSPB7, CDR2, CASP7, ADAMTSL3, RAP1A, IGSF3, ASPH, PROS1, IL27RA, GORASP2, FRZB, SLC25A40, P4HA2, CUTC, SDF4,
COG5, NOVA1

Low expression (275):
PRLR, HS3ST1, PRPF6, TNFRSF13B, CXXC4, ASMT, MOG, GREB1, NOTCH1, FASLG, HTR4, SRSF6, KIF13B, OR51E2, GAN, CTRL, P2RY14, CHL1, UTP14A, DNAI4, SLC12A3, CIDEA, CARMIL1, LENEP, PRKCQ,
NME3, TGFBRAP1, LOC440895, SERINC5, CRYAA, EVX1, CD84, DNAJA4, FLJ42627, DRD2, MYOM2, UBL3, FGR, SIGIRR, MSH6, TSPAN15, ANXA10, ICAM4, CDSN, CHST10, FRMD1, CAMK4, MMP24, THRAP3, VANGL1,
GLYAT, ZNF354A, MTUS1, EHBP1L1, AQP6, SLC66A1, CCT3, TRIM66, TACR2, GPR39, ZNF589, NET1, PITX2, MRPS35, SLC7A2, SIM1, AMELY, CCDC69, PITPNB, ZIC4, XPNPEP2, FBRS, RRH, HLA-DRB6, CLC,
SFRP4, TAS2R16, PTPRC, ZBED1, KCNB1, ICAM3, UPK3B, OR11A1, RANBP10, OR2J2, SLC15A1, CHD7, NTSR1, KALRN, RBP4, NSDHL, CD5L, LAMC3, MAT1A, MGC4859, PLXNC1, FANCC, LRP1B, CYP2B6, SERPINB2,
STIP1, AADAC, LGALS7, RNF13, FZD7, CA7, DDN, ZP4, SLC6A14, DCTN5, PNMT, PPP6R3, TBC1D1, MPZ, PITX3, HAVCR1, RANGAP1, EPS8L1, MFAP4, TAC3, PTK6, MED26, KCNH4, HECA, MEPE,
ELMO1, IFNA4, SLC5A6, ATP2C1, MS4A5, ADCY2, RAG1, HUNK, ADAM28, TUB, ST18, ACAP1, TONSL, HOMER1, CELA3B, HMX1, SOX21, IL10RA, RAMP3, KRT36, PCDHGB5, GRAMD1C, CRB1, ENOX2, FCHO1,
DDC, AMELX, NAT2, TULP2, SHROOM2, XPA, LAMB4, TRIM17, BATF, CETP, CSF3, MAP3K8, PTCH1, KRT76, CD1E, TRIM3, GPR63, KEL, CD83, RNF122, ADAMTS7, ENC1, GZMB, SPTB, CAB39L,
PLA2G2F, ALDOC, NR5A2, TPH1, LMX1B, THAP11, KLK12, TP53I11, CCDC86, SLC5A7, BEST2, SAP30BP, B4GALT6, CACNA1D, CCL7, WWC1, KCTD17, NPC1L1, EPHB2, CETN1, MLLT3, S100A8, PRPF19, FCER2, CYP1A1,
ATP7B, SRD5A2, GEMIN7, KERA, RTN3, SLC22A3, FAM30A, PSKH1, CX3CR1, SOSTDC1, ARHGAP24, SLC24A2, ADORA3, OLFML1, TM4SF5, GZMM, SLC25A3, FZD3, SH3GL2, RAI1, ST13, PLPP2, GJB4, TEX261, SLC4A10,
MMP9, CTNND2, MLXIP, SLC12A2, S100B, MTRR, L3MBTL1, PCF11, MOCS3, CCDC88C, HRG, PITX1, VSIG4, MEGF6, TRPV5, EBI3, CBLC, TCOF1, PRDM2, CCDC68, CCNT2, XPO6, DCTN2, GLRA3, OR2H1,
FAM89B, VN1R1, CTRC, EXTL3, PNMA3, FBXO11, AHSA2P, ITGB1BP2, TLE1, ZNF516, CD28, WRNIP1, CP, ANP32CP, TMOD2, MYOZ3, PRPF40A, GH2, VTCN1, CENPT, PLGLA, NOS1, CHKA, NAT8, GRM2
